Organism: Homo sapiens
Source: Harmonizome dataset GeneRIF Biological Term Annotations
Set type: biological term
Association: gene-biological term associations from literature-supported statements describing functions of genes
Measurement: association by literature curation

Genes (7):
CBX4 CD38 DFFB KDM1A MALAT1 NUMA1 TUG1

Gene set: interchromatin
